Organism: Homo sapiens
Source: Harmonizome dataset HPO Gene-Disease Associations
Set type: phenotype
Association: gene-phenotype associations by mapping disease genes to disease phenotypes
Measurement: association by data aggregation

Genes (92):
- ERCC6 (ERCC excision repair 6, chromatin remodeling factor)
- ARSA (arylsulfatase A)
- SETX (senataxin)
- MT-TS2 (mitochondrially encoded tRNA serine 2 (AGU/C))
- MED25 (mediator complex subunit 25)
- ABHD12 (abhydrolase domain containing 12, lysophospholipase)
- HARS2 (histidyl-tRNA synthetase 2, mitochondrial)
- GJC2 (gap junction protein gamma 2)
- PMP22 (peripheral myelin protein 22)
- DYNC1H1 (dynein cytoplasmic 1 heavy chain 1)
- TRPV4 (transient receptor potential cation channel subfamily V member 4)
- CTDP1 (CTD phosphatase 1)
- IDUA (alpha-L-iduronidase)
- IGHMBP2 (immunoglobulin mu DNA binding protein 2)
- TNXB (tenascin XB)
- AARS1 (alanyl-tRNA synthetase 1)
- HSD17B4 (hydroxysteroid 17-beta dehydrogenase 4)
- PLA2G6 (phospholipase A2 group VI)
- OPA1 (OPA1 mitochondrial dynamin like GTPase)
- MT-ND4 (mitochondrially encoded NADH dehydrogenase 4)
- MTMR2 (myotubularin related protein 2)
- GALC (galactosylceramidase)
- SPTLC1 (serine palmitoyltransferase long chain base subunit 1)
- HYCC1 (hyccin PI4KA lipid kinase complex subunit 1)
- FLVCR1 (FLVCR choline and heme transporter 1)
- MT-ND6 (mitochondrially encoded NADH dehydrogenase 6)
- DCAF8 (DDB1 and CUL4 associated factor 8)
- SNAP29 (synaptosome associated protein 29)
- EGR2 (early growth response 2)
- FGD4 (FYVE, RhoGEF and PH domain containing 4)
- PRX (periaxin)
- NEFL (neurofilament light chain)
- WFS1 (wolframin ER transmembrane glycoprotein)
- DIAPH3 (diaphanous related formin 3)
- HSPB1 (heat shock protein family B (small) member 1)
- HSPB8 (heat shock protein family B (small) member 8)
- SUMF1 (sulfatase modifying factor 1)
- SH3TC2 (SH3 domain and tetratricopeptide repeats 2)
- PRPS1 (phosphoribosyl pyrophosphate synthetase 1)
- MT-CO3 (mitochondrially encoded cytochrome c oxidase III)
- LMNA (lamin A/C)
- LITAF (lipopolysaccharide induced TNF factor)
- MT-TW (mitochondrially encoded tRNA tryptophan)
- MT-CO2 (mitochondrially encoded cytochrome c oxidase II)
- MFN2 (mitofusin 2)
- MT-TS1 (mitochondrially encoded tRNA serine 1 (UCN))
- FXN (frataxin)
- EDNRB (endothelin receptor type B)
- MT-TQ (mitochondrially encoded tRNA glutamine)
- SOX10 (SRY-box transcription factor 10)
- CYP27A1 (cytochrome P450 family 27 subfamily A member 1)
- GDAP1 (ganglioside induced differentiation associated protein 1)
- SACS (sacsin molecular chaperone)
- MT-TH (mitochondrially encoded tRNA histidine)
- WNK1 (WNK lysine deficient protein kinase 1)
- LYST (lysosomal trafficking regulator)
- NALCN (sodium leak channel, non-selective)
- ERCC3 (ERCC excision repair 3, TFIIH core complex helicase subunit)
- RAB7A (RAB7A, member RAS oncogene family)
- SUCLA2 (succinate-CoA ligase ADP-forming subunit beta)
- AIFM1 (apoptosis inducing factor mitochondria associated 1)
- OTOF (otoferlin)
- GJB1 (gap junction protein beta 1)
- ARHGEF10 (Rho guanine nucleotide exchange factor 10)
- LARS2 (leucyl-tRNA synthetase 2, mitochondrial)
- SLC25A15 (solute carrier family 25 member 15)
- MT-ND5 (mitochondrially encoded NADH dehydrogenase 5)
- PSAP (prosaposin)
- MPZ (myelin protein zero)
- SLC12A6 (solute carrier family 12 member 6)
- CLPP (caseinolytic mitochondrial matrix peptidase proteolytic subunit)
- SBF2 (SET binding factor 2)
- NDRG1 (N-myc downstream regulated 1)
- MYH3 (myosin heavy chain 3)
- MT-CO1 (mitochondrially encoded cytochrome c oxidase I)
- FBN1 (fibrillin 1)
- NEU1 (neuraminidase 1)
- TPI1 (triosephosphate isomerase 1)
- KIF1B (kinesin family member 1B)
- ATXN10 (ataxin 10)
- HK1 (hexokinase 1)
- MT-TL1 (mitochondrially encoded tRNA leucine 1 (UUA/G))
- MT-ND1 (mitochondrially encoded NADH dehydrogenase 1)
- CEP126 (centrosomal protein 126)
- MATR3 (matrin 3)
- ATXN1 (ataxin 1)
- FIG4 (FIG4 phosphoinositide 5-phosphatase)
- CPLANE1 (ciliogenesis and planar polarity effector complex subunit 1)
- ERCC8 (ERCC excision repair 8, CSA ubiquitin ligase complex subunit)
- CCT5 (chaperonin containing TCP1 subunit 5)
- MT-TF (mitochondrially encoded tRNA phenylalanine)
- MTRR (5-methyltetrahydrofolate-homocysteine methyltransferase reductase)

Set: abnormality of peripheral nervous system electrophysiology
An abnormality of the function of the electrical signals with which peripheral nerve cells communicate with each other or with muscles. (Human Phenotype Ontology, HP_0030177)
Link: http://compbio.charite.de/hpoweb/showterm?id=HP:0030177
